Set: TOX2 human tf ARCHS4 coexpression
Species: Homo sapiens
Database: Enrichr library ARCHS4 TFs Coexp
Set type: genes whose expression correlates most with the named gene across public RNA-seq samples
Resource: http://amp.pharm.mssm.edu/archs4

Genes (299):
SCN3A, KMT2B, ZAR1, CTB-25J19.1, SERP2, LEUTX, SMIM18, SH3TC1, FBLL1, ZNF385C, KLC1, RPS3AP42, MKRN6P, THEMIS, POU2F2, TOX, PRAMEF25, TMSB10, RPL17P26, PABPN1L, UNCX, NFATC1, TSC22D3, OOSP2, TNFRSF18,
RP11-454P7.1, TCEAL7, ELAVL2, ADCK5, ZNF428, SPTY2D1, NACAD, SLC6A5, MAP6, PRAMEF22, RP1-52D1.1, MTCO2P2, HK2P1, SNAI1P1, CH17-296N19.1, GDAP1L1, ZNF735, MBD3L2, GPC2, MATCAP1, AC007390.4, MPP3, RAB35, ATP5F1AP2, RP11-321C24.4,
TUBA1A, AC017078.1, TCF7, RFPL4AL1, PTPN22, FAM219A, SREBF2, NOS2P3, REXO1, CH507-42P11.8, ACTG1, C2CD4C, NEFL, FXYD7, NCR2, AP2A2, INA, RP11-347H15.5, KLC2, NR4A2, TERF2IP, TRBC1, PRAMEF9, RNF19A, ACOT7,
RPL35P9, GDF9, CFAP58, MAPT, AKR7A2P1, HNRNPCL4, RP11-573G6.2, GRID1, SAMD14, HNRNPCL3, NPIPB5, CASTOR3P, HNRNPA1P40, SLC1A4, FSD1, VIPR2, FOXD4L6, CXCR5, JUND, ARB2BP, RP11-88I21.1, CD28, ITGB7, TRIM53AP, KIF5C,
AC105402.2, SEPTIN9, TMSB10P2, ZNF831, GABRQ, ITK, RP11-432M8.17, RPRML, RP11-64K12.1, OR2D3, RP4-631H13.5, CHD3, ITPKB, CCDC28B, UCHL1, CRMP1, RPL36AP40, CTXN1, H1-8, KHDC3L, LZTR1, ENO2, STMN2, THADA, PPP1R16B,
ELAVL3, RIMKLA, RTP5, CARMIL2, ZNF679, ZSCAN5B, CD6, KRT86, ELAVL4, HILPDA, PRAMEF18, IER2, SLC66A1, CCDC184, ZAP70, TIGIT, IL23R, TRIM8, RP11-108B14.4, ITGAL, RALGDS, EVI5L, PHF21B, RP4-535B20.2, NEXMIF,
BARHL2, AMZ2P1, PRAMEF20, IL2RB, GFOD1, CTC-507E2.2, PER1, RP4-633I8.3, RPL21P40, EN1, ZNF394, PRAMEF5, PRKCG, TNFAIP3, DIO3, TNFRSF4, RP11-157G21.2, PRRC2B, TCF25, SRRM2, RP11-366M4.2, NLRP13, HDAC7, JUNB, ZFP36,
PPIAP7, PCGF3, RP11-317B7.2, BICDL1, ZFPM1, RP11-146E13.5, SAT2, EZHIP, RPS6KL1, PITPNM1, MAST1, CDK5R2, SAMD10, TMC8, ZC3H12D, TTC9B, NDN, FAM43A, OTUD5, EIPR1, PIM2, WNT10A, B4GALNT3, ACTL8, GDF11,
EVL, IL4I1, RP11-157L10.1, PGGHG, AC011753.6, ISLR2, C1DP2, DAPK3, FYN, PCBP4, H3P12, RP13-585F24.1, NXPH4, RP4-800G7.1, DCTN2, FIMP1, GDI1, SPIN4, TRIM3, ZNF19, RCC2P6, ERCC2, PIN1, CBX8, STMN4,
TUBB2B, SPATA33, HNRNPA3P12, RP11-296O14.1, MUS81, RP11-167N4.4, NICOL1, MAF, GNG3, OCEL1, FAF1, KHDC1P1, RP11-83M16.1, MARK4, SMPD3, NFATC2, MYO7A, BCL7A, APBB1, MIDN, KLF17, RPL3P13, TEKT2, TBR1, RTN1,
KLHL29, CTC-479C5.11, LHX5, PRR36, RP11-67P15.1, P2RY10, HRH3, RP11-480N24.4, KRT89P, CELF4, MSL2, CCR6, CTLA4, CNIH2, RTL8C, RP11-554D14.4, INAFM1, DPH1, SLIT1, PCP4L1, DPPA3, DMWD, SPOCK2, SH2D1B, CD3E,
CDH24, PRAMEF19, BRD4, KDM6B, DNMT1, GTPBP3, PSD4, DLGAP4, DDAH2, ICOS, L1CAM, ZFP36L1, IKZF3, DUSP4, LTBP3, RP11-438P9.1, DDIT4, ZFYVE19, LEMD1, HNRNPUP1, SLC25A38P1, MVB12A, ATXN2L, KCNC1
